Organism: Gallus gallus
Source: Gene Ontology annotations
Aspect: biological process
Evidence codes: IBA biological aspect of ancestor; IEA electronic annotation

Genes annotated directly (2):
- HMOX1: involved in, IEA; IBA
- HMOX2: involved in, IEA

GO term: heme oxidation
The chemical reactions and pathways resulting in the loss of electrons from one or more atoms in heme.
Identifier: GO:0006788
Synonyms: haem oxidation
Parent terms: is a heme metabolic process; part of porphyrin-containing compound catabolic process
